Organism: Candida parapsilosis CDC317
Source: Gene Ontology annotations
Aspect: cellular component
Evidence codes: IEA electronic annotation

Genes annotated directly (1):
- RFA1 (replication factor A subunit protein): located in, IEA

Further genes annotated to more specific terms (24):
- RAD50 (MRX complex DNA-binding subunit)
- CPAR2_807480 (DNA topoisomerase 3)
- POL30 (proliferating cell nuclear antigen)
- DNA2 (bifunctional ATP-dependent DNA helicase/ssDNA endodeoxyribonuclease)
- ESC4 (Esc4p)
- CPAR2_213880 (uncharacterized protein)
- ESA1 (NuA4 histone acetyltransferase complex catalytic subunit)
- MRE11 (MRX complex nuclease subunit)
- CPAR2_204230 (multifunctional nuclease)
- MPH1 (3'-5' DNA helicase)
- RAD54 (DNA-dependent ATPase)
- DDC1 (Ddc1p)
- SPO11 (Spo11p)
- CPAR2_213440 (DNA helicase)
- CPAR2_407680 (protein kinase activating protein)
- RAD10 (Rad10p)
- RAD51 (recombinase)
- MSH3 (mismatch repair protein)
- CAS1 (ATP-dependent DNA helicase)
- CPAR2_700330 (ATP-dependent 3'-5' DNA helicase)
- CPAR2_501470 (deoxycytidyl transferase)
- CPAR2_107090 (uncharacterized protein)
- POL1 (DNA-directed DNA polymerase alpha catalytic subunit)
- RAD32 (DNA-directed DNA polymerase eta)

GO term: site of DNA damage
A region of a chromosome at which DNA damage has occurred. DNA damage signaling and repair proteins accumulate at the lesion to respond to the damage and repair the DNA to form a continuous DNA helix.
Identifier: GO:0090734
Parent terms: is a cellular anatomical structure; part of chromosome
Child terms with annotated genes: site of double-strand break (25)
